# Noise – S1235 iModulon

Organism: Bacillus subtilis 168
Source: iModulonDB, dataset nicolas
Method: independent component analysis of an RNA expression compendium
Expression variance explained: 0.74%

Member genes:
- S1235 (new_3299378_3299588): intergenic region

Function: Independent transcript S1235, behaves similar to late sporulation I-modulons
Category: Uncharacterized
